Organism: Caenorhabditis elegans
Source: WormBase development annotations

Genes expressed at this stage: WBPaper00040986 (56):
- attf-4 (AT hook-containing protein attf-4)
- nhr-171 (Nuclear receptor domain-containing protein)
- rbm-26 (C3H1-type domain-containing protein;RRM domain-containing protein)
- mab-5 (Homeobox protein mab-5)
- rad-54.L2 (Helicase ARIP4;Helicase ATP-binding domain-containing protein)
- mnm-2 (Zinc finger protein mnm-2)
- F21D5.9 (C2H2-type domain-containing protein)
- eor-1 (C2H2-type domain-containing protein;Zinc finger protein)
- R144.3 (C2H2-type domain-containing protein)
- C25D7.10 (TPT domain-containing protein)
- myrf-2 (Myelin regulatory factor homolog 2, N-terminal)
- tps-2 (Alpha,alpha-trehalose-phosphate synthase;Trehalose-6-phosphate phosphatase C-terminal domain-containing protein)
- ceh-16 (Homeobox protein engrailed-like ceh-16)
- madf-10 (MADF domain-containing protein)
- nfyb-1 (Nuclear transcription factor Y subunit nfyb-1)
- lin-26 (Transcription factor lin-26)
- sdz-28 (BTB domain-containing protein)
- cnd-1 (Neurogenic differentiation factor 1)
- ceh-6 (Homeobox protein ceh-6)
- nhr-49 (NR LBD domain-containing protein;Nuclear hormone receptor family member nhr-49)
- ceh-41 (Homeobox domain-containing protein)
- glp-1 (glp-1/Notch intracellular domain)
- pha-4 (Defective pharyngeal development protein 4)
- pal-1 (Homeobox protein pal-1)
- saeg-2 (Suppressor of activated egl-4 protein 2)
- dhhc-10 (Palmitoyltransferase)
- C50F7.5 (Basic proline-rich protein)
- ceh-43 (Homeobox domain-containing protein;Homeobox protein ceh-43)
- nhr-68 (NR LBD domain-containing protein;Nuclear hormone receptor family member nhr-68)
- cdc-5L (Cell division cycle 5-like protein)
- alr-1 (Homeobox ARX homolog alr-1)
- egl-5 (Homeobox protein egl-5)
- elt-6 (Transcription factor elt-6)
- ges-1 (Gut esterase 1)
- moe-3 (CCCH-type zinc finger protein moe-3)
- ttx-3 (LIM/homeobox protein ttx-3)
- unc-130 (Forkhead box protein unc-130)
- nhr-25 (Nuclear hormone receptor family member nhr-25)
- nhr-23 (Nuclear hormone receptor family member nhr-23)
- pgp-3 (Multidrug resistance protein pgp-3)
- lsy-27 (Zinc finger protein lsy-27)
- fkh-4 (Forkhead box protein fkh-4)
- ama-1 (DNA-directed RNA polymerase II subunit RPB1)
- gadr-1 (pseudo)
- elt-1 (GATA-type domain-containing protein;Transcription factor elt-1)
- tbx-8 (T-box transcription factor tbx-8)
- swsn-7 (ARID domain-containing protein;SWI/SNF chromatin remodeling complex subunit swsn-7)
- nhr-69 (Nuclear hormone receptor family member nhr-69)
- dsl-1 (Delta-like protein dsl-1)
- cep-1 (Transcription factor cep-1)
- lin-39 (Homeobox protein lin-39)
- zip-8 (bZIP transcription factor 8)
- ceh-21 (Homeobox protein ceh-21)
- die-1 (C2H2-type domain-containing protein)
- sup-37 (C2H2-type domain-containing protein)
- egl-27 (Egg-laying defective protein 27;GATA-type domain-containing protein)

Life stage: 515 min post first-cleavage Ce
The time period encompassing the 515th minute post first cleavage at 20 Centigrade with respect to Sulston's lineage tree.
Identifier: WBls:0000626
Parent terms: is a occurrent; is a C. elegans life stage occurring during 2-fold embryo; part of 2-fold embryo Ce
